Cell type: Natural killer cell, Bone marrow, T-cell leukemia
Species: Homo sapiens
Database: CellMarker 2.0
Cell Ontology: CL:0000623
Papers: Rapid progression of adult T-cell leukemia/lymphoma as tumor-infiltrating Tregs after PD-1 blockade. Blood 2019 (PMID 31467059)
Tissue: Bone marrow
Condition: T-cell leukemia

Marker genes (2):
- KLRK1 (killer cell lectin like receptor K1): experiment (PMID 31467059)
- KLRC2 (killer cell lectin like receptor C2): experiment (PMID 31467059)
